Organism: Homo sapiens
Source: miEAA, miRTarBase mature

microRNAs (1):
- hsa-miR-93-5p

microRNA set: ZNF143
